Disease: brachydactyly type D
Species: Mus musculus
Database: Alliance of Genome Resources disease annotations
Description: A brachydactyly characterized by short and broad terminal phalanges of the thumbs and big toes that has material basis in mutation in the HOXD13 gene on chromosome 2q31.1.
Identifier: DOID:0110971
Synonyms: BDD; stub thumb
Parent terms: is a brachydactyly; is a autosomal dominant disease
Evidence codes: IEA electronic annotation

Associated genes (1):
- Hoxd13 (homeobox D13): implicated via orthology, IEA based on HOXD13 (Hsa)
